Set: PMC7668098-pnas.2011884117.sd16.xlsx-GABA Conc Rh-up GREs Genes-Genename
Species: Homo sapiens
Database: Enrichr library Rummagene signatures
Study: PMC7668098
Set type: gene sets mined from supplementary tables of open-access papers
Resource: https://rummagene.com/

Labelled up (468):
AAGAB, ABCA4, ABCA8, ABCB4, ABCC3, ABCC4, ABCD2, ABCG2, ABHD12B, ACSBG1, ACTN1, ADA, ADAM8, ADAMTS3, ADAMTS6, ADAMTSL1, ADAMTSL3, ADAMTSL4, ADCY10, ADGRF4, ADGRV1, AFAP1L1, AGBL1, AGBL2, AKR1E2,
ALG11, ALPK3, ANKMY2, ANP32B, ANXA2, ANXA2P2, ANXA3, ANXA5, APBB1IP, APLF, ARAP2, ARAP3, ARC, ARHGAP28, B3GNT2, BCKDHB, BEND4, BMP3, BOC, BRINP3, BST1, BTBD16, CA4, CAPN11, CARD10,
CARD14, CARD6, CASP8, CBX3, CCBE1, CCDC141, CCDC178, CCDC190, CCDC77, CCDC88C, CCL25, CCN5, CCND1, CCNH, CCT6B, CD109, CD163, CDH17, CDH20, CDK15, CEMIP2, CENPM, CEP57L1, CERCAM, CERKL,
CFAP157, CFAP20DC, CHD1L, CHD7, CHRFAM7A, CHRNA7, CKAP2L, CLGN, CNGA3, CNGB3, CNKSR3, CNTNAP4, COL11A1, COL24A1, COL4A4, COL5A2, COL6A2, COL9A1, CORIN, COX18, CPS1, CPSF3, CR1, CR1L, CRB1,
CREB3L3, CTNNAL1, CYBA, CYBRD1, CYP1B1, CYP2J2, CYYR1, DAAM2, DACT1, DCBLD1, DCLK3, DCUN1D3, DDO, DGKB, DHODH, DNAI7, DNAJC22, DSC1, DSC3, DUSP18, DUT, DYDC1, DYDC2, EBI3, EDA2R,
EDARADD, EEF1AKMT1, EFEMP1, EMILIN1, EPB41L4A, EPHA8, ERI1, ERO1B, ESPL1, ESR1, EXPH5, EXT2, EYA1, F2RL1, FAAP24, FAM151B, FAM221B, FAM227B, FAM53A, FANCC, FAT4, FBXL13, FBXO17, FBXW8, FCRL3,
FCRL5, FER1L5, FGF2, FIGNL2, FILIP1, FILIP1L, FKBP7, FMOD, FOXJ2, FOXM1, FRMD4A, FRMPD2, FRMPD2B, FRRS1, FUCA1, FYCO1, GALNT12, GALNT15, GAS1, GBGT1, GGH, GINS1, GKAP1, GPC4, GPR26,
GREB1L, GSTM1, GSTM5, GTF2B, GXYLT1, HAAO, HAS3, HECTD2, HECTD3, HEG1, HELLS, HEPHL1, HK3, HMGA2, IFT88, IGDCC4, IGLL1, IGLL5, IHO1, IL10RA, IL12RB2, IL20RA, IL4I1, IL6R, INPP5A,
IQGAP1, IRAK3, ISLR2, ITGA11, ITGA2, ITGA6, ITGAE, ITGB4, ITPRIPL1, JAML, KCNIP3, KCNJ1, KCNMB2, KDR, KIF14, KL, KLF3, KLHDC4, KLHL1, KLHL14, KLHL33, LAMA1, LAMA3, LAMA4, LAPTM4A,
LARS2, LCA5, LITAF, LMAN1, LOXL3, LPAR6, LRBA, LRIG3, LRRIQ3, LTBP1, LTBR, LVRN, LYPD6B, MAOA, MAP2K6, MAPK13, MAPKAPK3, MBTD1, MED27, MEIOB, METAP1D, METTL16, MICALL2, MIMS1, MIPEP,
MMD2, MPZL1, MRC1, MRPL1, MRPL39, MSN, MST1R, MTFR2, MTIF2, MTPAP, MYBPC3, NAALADL2, NCKAP5, NDUFA12, NEDD4, NELL1, NETO2, NFATC2, NFE2L3, NFKBIZ, NIPAL4, NOPCHAP1, NTHL1, NUBPL, OPHN1,
OPLAH, OPRM1, ORC5, OVOL1, P4HA3, PACSIN3, PADI2, PALD1, PAOX, PARP4, PDE10A, PDE3A, PDLIM1, PDSS1, PDZD7, PDZRN4, PECR, PGAP1, PGM2, PHKB, PIGA, PIGB, PLAU, PLCD4, PLEKHD1,
PLEKHF2, PLEKHH2, PLXDC1, PLXNB1, PLXNC1, PM20D1, PMP2, POFUT1, POLH, POLR1B, POLR1E, POU3F3, PPEF1, PPFIBP2, PPP1R14C, PPP2R1B, PREX1, PREX2, PRSS16, PRSS22, PRSS41, PRSS55, PRTG, PSAT1, PTPN14,
PXDC1, RACGAP1, RAMP1, RASGEF1B, RASGRP3, RASL11A, RBKS, RBM24, RBM44, RBMS1, RCOR1, REEP3, RETSAT, RGMA, RGS22, RNF213, RRAS2, RRP1B, RSL1D1, RTKN2, RWDD2A, S1PR1, SCTR, SCUBE2, SDR42E1,
SENP2, SET, SETSIP, SFRP1, SGK1, SH3RF2, SHISA3, SIDT2, SLC12A3, SLC12A6, SLC1A3, SLC24A3, SLC25A40, SLC25A43, SLC26A5, SLC26A6, SLC26A7, SLC35D1, SLC35D3, SLC43A1, SMTN, SMYD3, SNTG2, SNX29, SNX29P2,
SNX9, SP7, SPAG6, SPATA1, SPATS1, SPPL2A, SRD5A2, SRPK1, SRPK3, ST18, STAMBPL1, STC1, STK10, STK3, STK38, SUGCT, SULF2, SWAP70, SWT1, TANGO6, TBC1D1, TBC1D23, TBL1X, TBL1Y, TCP11,
TEC, TEK, TENT5A, TERF1, TEX15, TGFBR1, THBS1, TLR4, TMEM135, TMEM186, TMEM202, TMEM235, TMPRSS7, TMTC2, TMTC4, TNC, TNFAIP3, TNIP2, TOPBP1, TP53INP1, TRAF4, TRAF5, TRDN, TRHR, TRIM38,
TRPM6, TSACC, TSPAN11, TTC21A, TTC27, TTN, TTYH2, TUBD1, TXK, UBA7, UBAC1, USP44, VANGL1, VANGL2, VIT, VWA3B, VWC2, VWDE, WDR36, WDR62, WDSUB1, WIPF1, WNT7B, WNT9A, WRN,
WTIP, XRCC3, ZFAND4, ZFHX4, ZNF107, ZNF124, ZNF136, ZNF208, ZNF239, ZNF354B, ZNF354C, ZNF536, ZNF670, ZNF729, ZNF804B, ZNF91, ZNF99, ZSWIM5
